Compound: GPI-1046
Species: Homo sapiens
Database: Probes & Drugs

Targets (5):
- FKBP1A (FKBP prolyl isomerase 1A): inhibitor; biochemical pActivity 8.12
- FKBP4 (FKBP prolyl isomerase 4): biochemical pActivity 6.03
- FKBP5 (FKBP prolyl isomerase 5): biochemical pActivity 6.35
- FKBP8 (FKBP prolyl isomerase 8): inhibitor; biochemical pActivity 7.32
- MTOR (mechanistic target of rapamycin kinase): biochemical pActivity 4.68
